Organism: Homo sapiens
Source: Rat Genome Database disease ontology annotations
Evidence codes: EXP inferred from experiment; IAGP association of genotype and phenotype; ISO sequence orthology

Genes annotated directly (1):
- CYP27B1 (cytochrome P450 family 27 subfamily B member 1): EXP from CTD; IAGP from ClinVar; IAGP from OMIM; 12 more | treatment, ISO PMID:32231239

Disease: vitamin D-dependent rickets type 1A
A vitamin D-dependent rickets that is characterized by abnormally low levels of calcitriol and that has material basis in mutation in the gene encoding 25-hydroxyvitamin D3-1-alpha-hydroxylase (CYP27B1) on chromosome 12q13.
Identifier: DOID:0080886
Synonyms: 1-alpha, 25-hydroxyvitamin D3 deficiency, selective; 1-alpha-hydroxylase deficiency; 25-Hydroxycholecalciferol-1-Hydroxylase Deficiency; CYP27B1-RELATED CONDITION; PDDR1A; PDDR IA
Parent terms: is a autosomal recessive disease; is a vitamin D-dependent rickets
